Phenotype: resistance to chemicals: normal (caffeine)
Species: Candida albicans SC5314
Database: Candida Genome Database phenotype annotations
Parent terms: is a resistance to chemicals: normal

Genes whose perturbation gives this phenotype (6):
- HYR1 (Hyr1p): misexpression, unknown ploidy, classical genetics PMID:8808922; null, homozygous diploid, classical genetics PMID:8808922
- NOT4 (CCR4-NOT core ubiquitin-protein ligase subunit): null, homozygous diploid, classical genetics PMID:14702416
- NOT5 (CCR4-NOT core subunit): null, homozygous diploid, classical genetics PMID:12787355
- PMT1 (dolichyl-phosphate-mannose-protein mannosyltransferase): null, heterozygous diploid, classical genetics PMID:9694829; null, homozygous diploid, classical genetics PMID:9694829
- SEC20 (Sec20p): repressible, heterozygous diploid, classical genetics PMID:11114899
- SRR1 (Srr1p): null, homozygous diploid, classical genetics PMID:22164221
